Organism: Caenorhabditis elegans
Source: WormEnrichr library Coexpression Predicted GO Biological Process 2018
Set type: genes predicted for the term from their co-expression with genes already linked to it

Genes (200):
rpm-1, B0205.4, lin-59, gbf-1, pat-2, exc-5, F26A10.2, C14B9.2, par-1, exc-7, vab-19, him-4, phy-2, tln-1, acy-3, sax-3, grh-1, shn-1, crb-1, cdh-3, jbts-14, deb-1, ddr-1, hbl-1, nid-1,
egl-46, sup-37, jmjd-3.1, sgn-1, ldb-1, cst-2, sqt-3, lpr-1, fmi-1, frm-2, unc-68, cdh-4, vab-10, hsp-3, madd-2, sdpn-1, bus-18, sdc-3, tub-2, slt-1, col-121, gap-2, gon-1, blmp-1, R09E10.5,
ptp-3, ttx-1, hlb-1, let-4, alg-1, pdi-2, T09F5.1, ajm-1, apa-2, acn-1, hch-1, zoo-1, unc-73, egl-19, bbs-2, ptr-1, ZC190.4, dma-1, toca-1, gck-4, lam-2, set-16, jac-1, let-2, uggt-1,
T04B8.5, mig-6, asd-2, unc-42, chd-3, aat-3, ten-1, magi-1, ikb-1, uig-1, tnt-3, peb-1, pat-3, clec-78, mks-3, sec-16A.2, che-3, nab-1, egl-38, ssl-1, zfh-2, ptr-4, Y105E8B.9, vab-3, egl-30,
lrch-1, myo-3, tsp-14, let-268, lgc-27, rhgf-2, sma-9, F43B10.1, daf-19, twk-11, C05C8.7, lpr-6, ehn-3, cam-1, K02G10.5, cbp-1, gid-2, dig-1, F48F7.3, unc-33, dlg-1, atgp-1, ptrn-1, dre-1, pezo-1,
lrk-1, pxn-2, unc-82, unc-3, let-526, nsy-1, unc-70, unc-44, rbc-1, strm-1, B0198.3, lrp-1, arl-3, lim-7, atf-2, ver-3, sel-2, sfrp-1, syd-2, sym-2, mig-15, nphp-1, ebax-1, bicd-1, rrc-1,
dys-1, plx-1, unc-53, F47G4.4, myrf-2, col-76, egl-15, grdn-1, unc-115, spon-1, spc-1, afd-1, hmr-1, dyf-1, ebp-1, nsy-4, che-2, ces-1, syg-2, lin-17, epi-1, dep-1, eps-8, col-99, mig-10,
F54D1.6, dgn-1, emb-9, unc-112, bro-1, atg-2, cpt-4, F14B4.1, slo-1, zag-1, lam-1, let-805, dpy-2, epg-5, bus-17, syg-1, osm-12, dpy-22, sma-1, hecd-1, mrp-1, unc-83, ceh-22, plx-2, lrp-2

Gene list: pharyngeal gland morphogenesis (GO:1905905)
